Organism: Rattus norvegicus
Source: Rat Genome Database Pathway Ontology annotations
Evidence codes: IMP mutant phenotype; ISO sequence orthology; ISS sequence or structural similarity

Genes annotated directly (8):
- Itgb1 (integrin subunit beta 1): ISS PMID:9633916
- Itga9 (integrin subunit alpha 9): ISO PMID:18772397
- Ilk (integrin-linked kinase): ISO PMID:18772397
- Itga5 (integrin subunit alpha 5): ISS PMID:10536667
- Itga1 (integrin subunit alpha 1): IMP PMID:10536667
- Itga11 (integrin subunit alpha 11): ISO PMID:18772397
- Itga8 (integrin subunit alpha 8): ISO PMID:9054500
- Itga4 (integrin subunit alpha 4): IMP PMID:11782963; ISO PMID:18772397

Pathway: altered integrin mediated signaling pathway
An integrin signaling pathway that deviates from what its normal course should be. Aberrant integrin signaling pathway, alone or in combination with other pathways underlies various diseases. An example is hypertrophic cardiomyopathy that involves integrins and the synergy between integrins and growth factors. Aberrant integrin signaling has also been correlated with tumor progression in several cancers.
Identifier: PW:0000295
Parent terms: is a integrin mediated signaling pathway; is a altered cell adhesion signaling pathway
